GO term: COPII vesicle coat
Species: Bos taurus
Database: Gene Ontology annotations
Description: One of two multimeric complexes that forms a membrane vesicle coat. COPII is best characterized in S. cerevisiae, where the subunits are called Sar1p, Sec13p, Sec31p, Sec23p, and Sec24p. Vesicles with COPII coats are found associated with endoplasmic reticulum (ER) membranes at steady state.
Identifier: GO:0030127
Parent terms: is a vesicle coat; part of ER to Golgi transport vesicle membrane
Aspect: cellular component
Evidence codes: IBA biological aspect of ancestor; IEA electronic annotation; ISS sequence or structural similarity

Genes annotated directly (9):
- SEC24A (SEC24 homolog A, COPII coat complex component): part of, IEA; ISS; IBA
- KLHL12 (kelch like family member 12): part of, ISS
- SEC31B (SEC31 homolog B, COPII coat complex component): part of, IBA
- SAR1A (secretion associated Ras related GTPase 1A): is active in, ISS | part of, IBA; IEA
- CIDEB (cell death inducing DFFA like effector b): part of, ISS
- SEC23A (SEC23 homolog A, COPII coat complex component): part of, IEA; ISS; IBA
- SEC13 (SEC13 homolog, nuclear pore and COPII coat complex component): part of, IBA
- PEF1 (penta-EF-hand domain containing 1): part of, IEA
- SAR1B (secretion associated Ras related GTPase 1B): is active in, ISS; IEA | part of, IBA

Genes annotated directly: part of, IEA; IBA (4):
SEC24B SEC23B SEC24C SEC24D
